Gene list: phagocytosis, engulfment (GO:0006911)
Species: Danio rerio
Database: FishEnrichr library GO Biological Process 2018
Set type: genes annotated to a Gene Ontology biological process

Genes (25):
- rhobtb2a (Rho related BTB domain containing 2a)
- ighv4-5 (immunoglobulin heavy variable 4-5)
- rhogb (ras homolog family member Gb)
- igic1s1 (immunoglobulin light iota constant 1, s1)
- ighv4-2 (immunoglobulin heavy variable 4-2)
- ighv2-1 (immunoglobulin heavy variable 2-1)
- si:ch211-180a12
- rhogd (ras homolog gene family, member Gd)
- rhobtb2b (Rho related BTB domain containing 2b)
- havcr1 (hepatitis A virus cellular receptor 1)
- ighv4-7
- si:ch211-1a19
- ighd (immunoglobulin heavy constant delta)
- ighv6-2 (immunoglobulin heavy variable 6-2)
- si:dkey-6b12
- rhoh (ras homolog family member H)
- ighv4-1 (immunoglobulin heavy variable 4-1)
- rhoga (ras homolog family member Ga)
- rhogc (ras homolog gene family, member Gc)
- si:dkey-263f15
- rac3a (Rac family small GTPase 3a)
- rhobtb1 (Rho related BTB domain containing 1)
- rac3b (Rac family small GTPase 3b)
- ywhaba (tyrosine 3-monooxygenase/tryptophan 5-monooxygenase activation protein, beta polypeptide a)
- ighz
